cardiac arrest
Saccharomyces cerevisiae S288C, Alliance of Genome Resources disease annotations

A congestive heart failure characterized by a sudden stop in effective blood circulation due to the failure of the heart to contract effectively or at all.

Identifier: DOID:0060319
Synonyms: Asystole; asystoles; Cardiopulmonary Arrest; circulatory arrest; heart arrest
Parent terms: is a congestive heart failure
Evidence codes: IEA electronic annotation

Associated genes (7):
- ATG7 (Atg7p): implicated via orthology, IEA based on Atg7 (Rno)
- DYN2 (dynein light chain): marker via orthology, IEA based on Dynll1 (Rno)
- FAA1 (long-chain fatty acid-CoA ligase FAA1): implicated via orthology, IEA based on ACSL3 (Hsa)
- FAA3 (long-chain fatty acid-CoA ligase FAA3): implicated via orthology, IEA based on ACSL3 (Hsa)
- FAA4 (long-chain fatty acid-CoA ligase FAA4): implicated via orthology, IEA based on ACSL3 (Hsa)
- IPP1 (inorganic diphosphatase IPP1): implicated via orthology, IEA based on PPA2 (Hsa)
- PPA2 (inorganic diphosphatase PPA2): implicated via orthology, IEA based on PPA2 (Hsa)
